Kinase: ILK (integrin linked kinase)
Organism: Homo sapiens
Source: KEA3, mentha library
Content: binding partners from mentha

Interacting proteins (250):
ABCE1, ABCF2, ACACA, ACP6, ADNP, AIFM1, AKAP8, AKAP8L, AKT1, ALYREF, ARMC6, ARRB1, ARRB2, ATAD3A, ATP1A1, ATP2A2, ATP5F1A, ATP5F1B, ATP5ME, ATP5MK, ATXN10, AUP1, BAG2, CAD, CALU,
CAPRIN1, CASP8, CASP9, CCDC47, CCDC59, CCT2, CCT3, CCT4, CCT5, CCT6A, CCT7, CCT8, CDC25C, CDH1, CDIPT, CDV3, CKB, CLN6, CNIH4, CNNM3, COPB2, COPG1, COPS5, COXFA4, CTNNA1,
CTNNB1, CTSD, CUL1, CUL3, CUL5, CYLD, DCD, DDB1, DDX17, DDX21, DDX3X, DDX5, DHCR7, DHX15, DHX36, DNAAF5, DNAJA1, DNAJA2, DNAJA3, DNAJB11, DPM1, ELOC, EMD, EML4, ERH,
EWSR1, FANCI, FASN, FAT1, FBL, FBXO6, FERMT2, FKBP5, FN1, GCN1, GEMIN4, GLUD1, HACL2, HAUS5, HAX1, HEATR1, HIF1AN, HLA-A, HNRNPF, HNRNPL, HNRNPM, HSP90AA1, HSP90AB1, HSPA2, HSPA6,
HSPA8, HSPB1, HSPE1, HSPH1, ICAM5, IGF2BP1, ILF3, ILK, ILKAP, IPO7, IRS4, ITGA5, ITGAV, ITGB1, ITGB3, ITGB4, KCTD5, KHK, KIF2A, KPNB1, KRT73, LASP1, LIMS1, LIMS2, LMNA,
LMNB1, LONP1, LPCAT1, LSM11, MAGED1, MARS1, MIF, MIPEP, MMS19, MOV10, MRPL44, MTHFD1L, MTM1, MTOR, MYO1D, NAP1L1, NCK2, NDUFS3, NOC2L, NOTCH1, NSMCE2, NUP205, NUP93, NXF1, OTUD4,
OXA1L, PARVA, PARVB, PARVG, PCID2, PDLIM5, PDPK1, PFKP, PICALM, PKP2, PNKD, PNPLA6, POLR2B, POSTN, PPP6C, PRKAR1A, PRKDC, PRPSAP1, PSMB1, PUF60, PXN, RAF1, RAN, RANBP9, RBBP7,
RCN1, RCN2, RHOT1, RHOT2, RICTOR, RIPK4, RNF19A, RPAP1, RPL13, RPN1, RRP8, RSU1, RUVBL1, RUVBL2, S100A9, SCO2, SDF4, SEC61A1, SERPINA4, SF3A1, SFXN3, SHC1, SHMT2, SHROOM3, SLC12A2,
SLC16A1, SLC25A1, SLC25A10, SLC25A13, SLC25A22, SLC2A1, SLC4A1AP, SMC4, SMO, SNRNP35, SNW1, SOX2, SPARC, SPINT2, SRPRB, SRRM2, SSBP1, SSR1, SSR4, STK4, STUB1, TCP1, TECR, TIMM50, TNS3,
TOMM22, TRABD, TRAFD1, TRIM27, TRIM28, TUBA4A, TUBB2A, TUBB4A, TUBB6, TWF2, UBAP2L, UNC45A, VKORC1, VPS26A, VRK2, WDR6, XPO1, XPO7, ZBTB48, ZC3HAV1, ZNF133, ZNF205, ZNF568, ZNF579, ZNF746
